peptidyl-threonine phosphorylation
Canis lupus familiaris, Gene Ontology annotations

The phosphorylation of peptidyl-threonine to form peptidyl-O-phospho-L-threonine.

Identifier: GO:0018107
Parent terms: is a protein phosphorylation
Aspect: biological process
Evidence codes: ISS sequence or structural similarity

Genes annotated directly (1):
- PRKDC (protein kinase, DNA-activated, catalytic subunit): involved in, ISS
